GO term: sphingomyelin synthase activity
Species: Rattus norvegicus
Database: Gene Ontology annotations
Description: Catalysis of the reaction: 1,2-diacyl-sn-glycero-3-phosphocholine + ceramide = 1,2-diacyl-sn-glycerol + sphingomyelin.
Identifier: GO:0033188
Parent terms: is a phosphotransferase activity, for other substituted phosphate groups
Aspect: molecular function
Evidence codes: IBA biological aspect of ancestor; IEA electronic annotation; ISO sequence orthology; ISS sequence or structural similarity

Genes annotated directly (2):
- Sgms1 (sphingomyelin synthase 1): enables, IEA; ISS; IBA; ISO
- Sgms2 (sphingomyelin synthase 2): enables, IEA; ISS; IBA; ISO
